Relations of Homo sapiens DSTYK in curated interaction databases, through Pathway Commons

DSTYK interacts with ARHGAP25 (IntAct/BioGRID) [PMID 26186194, 28514442, 33961781]; ARSL (BioGRID) [PMID 33961781]; ATP5PB (IntAct/BioGRID) [PMID 17353931]; B3GNT3 (BioGRID) [PMID 26186194]; BSG (IntAct/BioGRID) [PMID 28514442, 33961781]; CCL22 (IntAct/BioGRID) [PMID 28514442, 33961781]; CD226 (BioGRID) [PMID 33961781]; CD3D (BioGRID) [PMID 33961781]; CD79B (IntAct/BioGRID) [PMID 28514442, 33961781]; CDH13 (IntAct/BioGRID) [PMID 28514442, 33961781]; CDK13 (IntAct/BioGRID) [PMID 26186194, 28514442, 33961781]; CEP170 (IntAct/BioGRID) [PMID 26186194, 28514442]; CEP170P1 (BioGRID) [PMID 33961781]; CLTC (IntAct/BioGRID) [PMID 26496610]; CTDSP1 (IntAct/BioGRID) [PMID 26186194, 28514442, 33961781]; CXCR4 (BioGRID) [PMID 33961781]; DCAF15 (IntAct/BioGRID) [PMID 26186194, 28514442]; DCTN1 (IntAct/BioGRID) [PMID 28514442]; DDT (IntAct/BioGRID) [PMID 17353931]; DEF8 (IntAct/BioGRID) [PMID 28514442, 33961781]; DGCR2 (BioGRID) [PMID 33961781]; DKKL1 (IntAct/BioGRID) [PMID 28514442]; EDN3 (BioGRID) [PMID 33961781]; EFNA2 (BioGRID) [PMID 33961781]; FRMD1 (IntAct/BioGRID) [PMID 28514442, 33961781].
DSTYK interacts with GPR17 (BioGRID) [PMID 33961781]; GRPR (IntAct/BioGRID) [PMID 28514442, 33961781]; HCST (BioGRID) [PMID 33961781]; HS1BP3 (BioGRID) [PMID 33961781]; HSPE1 (IntAct/BioGRID) [PMID 17353931]; IFT20 (BioGRID) [PMID 33961781]; IGHM (BioGRID) [PMID 33961781]; IKBKE (IntAct/BioGRID) [PMID 17353931]; IL1R2 (IntAct/BioGRID) [PMID 28514442, 33961781]; LAMP3 (IntAct/BioGRID) [PMID 28514442, 33961781]; LRCH1 (BioGRID) [PMID 33961781]; LSM12 (IntAct/BioGRID) [PMID 17353931]; MAD2L1 (IntAct/BioGRID) [PMID 17353931]; MIF (IntAct) [PMID 17353931]; MS4A10 (BioGRID) [PMID 33961781]; MTPN (IntAct/BioGRID) [PMID 17353931]; NCR3LG1 (IntAct/BioGRID) [PMID 28514442]; NPTN (BioGRID) [PMID 33961781]; P2RX2 (IntAct/BioGRID) [PMID 28514442, 33961781]; PLA2G10 (IntAct/BioGRID) [PMID 28514442]; PRPS2 (BioGRID) [PMID 33961781]; PSMB1 (IntAct/BioGRID) [PMID 17353931]; PSMB3 (IntAct/BioGRID) [PMID 17353931]; RAB14 (IntAct/BioGRID) [PMID 17353931]; RAB2B (IntAct/BioGRID) [PMID 28514442].
DSTYK interacts with RAB5C (IntAct/BioGRID) [PMID 17353931]; RPS9 (IntAct/BioGRID) [PMID 17353931]; SFN (IntAct) [PMID 36931259]; SLAMF1 (IntAct/BioGRID) [PMID 28514442]; SLC31A1 (BioGRID) [PMID 33961781]; SLURP1 (BioGRID) [PMID 33961781]; SPCS3 (BioGRID) [PMID 33961781]; TACR3 (BioGRID) [PMID 33961781]; TCEA1 (BioGRID) [PMID 33961781]; TFPI2 (BioGRID) [PMID 33961781]; TGM2 (BioGRID) [PMID 33961781]; TMEM9 (BioGRID) [PMID 33961781]; TRIM25 (BioGRID) [PMID 29117863]; TUBB4B (BioGRID) [PMID 33961781]; UBE2K (IntAct/BioGRID) [PMID 17353931]; VIRMA (BioGRID) [PMID 29507755]; YWHAE (IntAct) [PMID 36931259].